Organism: Sus scrofa
Source: Gene Ontology annotations
Aspect: biological process
Evidence codes: IBA biological aspect of ancestor; IEA electronic annotation

Genes annotated directly (2):
- AP3D1 (adaptor related protein complex 3 subunit delta 1): involved in, IBA
- BTBD8 (BTB domain containing 8): involved in, IEA

GO term: synaptic vesicle budding from endosome
Budding of synaptic vesicles during the formation of constitutive recycling vesicles from early endosomes.
Identifier: GO:0016182
Synonyms: synaptic vesicle budding involved in synaptic vesicle exocytosis
Parent terms: is a intracellular transport; is a synaptic vesicle budding; is a vesicle-mediated transport in synapse; part of synaptic vesicle recycling via endosome
